GO term: virion binding
Species: Xenopus tropicalis
Database: Gene Ontology annotations
Description: Binding to a virion, either by binding to components of the capsid or the viral envelope.
Identifier: GO:0046790
Parent terms: is a protein binding
Aspect: molecular function
Evidence codes: IBA biological aspect of ancestor

Genes annotated directly (1):
- siglec1 (sialic acid binding Ig like lectin 1): enables, IBA
